classic multiminicore myopathy
Homo sapiens, GenCC gene-disease validity submissions

Identifier: MONDO:0017939

Genes (3):
- TTN (titin): supportive (autosomal recessive, Orphanet) PMID:24105469
- SELENON (selenoprotein N): supportive (autosomal recessive, Orphanet) PMID:12192640
- MYH7 (myosin heavy chain 7): supportive (autosomal recessive, Orphanet) PMID:22784669
